abnormal Reissner's fiber morphology
Mus musculus, Mouse Genome Informatics, Mammalian Phenotype annotations of single-gene genotypes

any structural anomaly in the acellular strand that runs from subcommissural organ caudally through the ventricular system and central canal to the ampulla caudalis

Identifier: MP:0014402
Synonyms: abnormal Reissner's fibre morphology
Parent terms: is a abnormal nervous system morphology

Genes whose perturbation gives this phenotype (3):
- Ulk4 (unc-51-like kinase 4): Ulk4<tm1a(KOMP)Wtsi>/Ulk4<tm1a(KOMP)Wtsi> PMID:27445138
- Sspo (SCO-spondin): Sspo<em1Lehm>/Sspo<em1Lehm> PMID:38049798
- Rfx4 (regulatory factor X, 4 (influences HLA class II expression)): Rfx4<Tg(Myh6-CYP2J2)Tr5Dcz>/Rfx4<+> PMID:12925582
